Disease: autosomal dominant nonsyndromic deafness 77
Species: Rattus norvegicus
Database: Alliance of Genome Resources disease annotations
Description: An autosomal dominant nonsyndromic deafness that has material basis in heterozygous mutation in the ABCC1 gene on chromosome 16p13.11.
Identifier: DOID:0112168
Synonyms: ABCC1-RELATED CONDITION; autosomal dominant deafness 77; DFNA77; HEARING LOSS, AUTOSOMAL DOMINANT 77
Parent terms: is a autosomal dominant nonsyndromic deafness
Evidence codes: IEA electronic annotation

Associated genes (1):
- Abcc1 (ATP binding cassette subfamily C member 1): implicated via orthology, IEA based on ABCC1 (Hsa)
